Cell type: Pc3 prostasphere, Prostate
Species: Homo sapiens
Database: singleCellBase
Papers: Single-cell RNA-Seq analysis identifies a putative epithelial stem cell population in Human primary prostate cells in monolayer and organoid culture conditions
Tissue: Prostate

Markers, PMID 31317052 (1):
MMP9
